regulation of membrane permeability
Canis lupus familiaris, Gene Ontology annotations

Any process that modulates the frequency, rate or extent of the passage or uptake of molecules by a membrane.

Identifier: GO:0090559
Parent terms: is a regulation of biological quality
Child terms with annotated genes: regulation of mitochondrial membrane permeability (30); regulation of lysosomal membrane permeability (2); negative regulation of membrane permeability (12); positive regulation of membrane permeability (15)
Aspect: biological process
Evidence codes: IEA electronic annotation

Genes annotated directly: involved in, IEA (5):
- APOLD1 (apolipoprotein L domain containing 1)
- CLDN3 (claudin 3)
- F11R (F11 receptor)
- TJP2 (tight junction protein 2)
- TMIGD1 (transmembrane and immunoglobulin domain containing 1)

Further genes annotated to more specific terms (35):
LRRK2 A0A8I3PVH6 LAPTM4A SLC25A6 LAPTM4B ALKBH7 HIP1R MPV17L PMAIP1 HEG1 ATF2 NAIF1 BLOC1S2 A0A8I3Q5C3 SLC25A31 GSK3B MYLK3 GSK3A BAD A0A8I3MHY8 SLC35F6 SPG7 BNIP3 PPIF BCL2
LOC478277 BNIP3L SLC25A4 ZNF205 ACAA2 STPG1 RASIP1 TMEM102 SLC25A5 HSF4
